Organism: Homo sapiens
Source: MSigDB 2026.2.Hs, GO cellular component

Members (480):
GIPC1, TRIM9, SEC22B, BIN1, RPH3A, BTBD8, RAB10, STON2, CHP1, ANXA13, SEC16A, PSMB1, PSMA4, CPE, HLA-DQB2, PTPRS, SV2A, TGOLN2, IL33, RABEPK, ARCN1, AP2B1, PSEN2, SVOP, TMEM184A,
SYNGR1, PRKN, CLBA1, SLC40A1, COPB1, SLC30A3, BCL2L1, ATP6V0C, PSMB4, HLA-DQB1, FGFRL1, APP, CNST, PSMC3, SYT4, COPS5, DEFA6, NTF4, SORL1, DTNBP1, SYN1, GPR151, NDEL1, SYNPR, SEPTIN4,
SNAP91, HLA-F, SEPTIN5, HLA-DPB1, DLG4, ATP6V1E1, STON1, SYT11, ROGDI, BET1, PARK7, SYT7, PSMD8, SLC6A9, SEC31B, AP1S1, ARFGEF3, PENK, CD55, HCK, C1QTNF5, COPG1, STXBP5, PPT1, COPE,
PRRT1, UNC13C, SLC6A2, PEF1, RAB3C, PSMC2, SORT1, BSN, MCTP1, SYP, YIPF1, HLA-DQA1, CDK16, SYN2, ADRM1, GOLIM4, ATP6V1G3, TMEM168, KDELR2, SCG3, AP1G1, PSMA2, PSMC6, NGF, AP1M2,
ITPR2, BRSK1, CLTB, KDELR3, CEACAM1, PLEKHF2, ECE2, SCAP, ATP6V1H, DISC1, DNAJC5, EXOC4, SPX, LAMP5, BLOC1S6, PSMB6, SLC17A6, VAMP1, PSMD11, UNC13A, TAFA4, SLC9B2, TMED3, HLA-DRB3, PSMD2,
GABRA2, ATP6V1F, GOSR1, ABCC8, SLC35D3, CPLX3, DEFA4, TSNARE1, HLA-DRA, PSMD14, MYRIP, RAB26, DYSF, SAR1A, SYT6, SLC17A9, NTS, TMED9, GOPC, RAB8A, LRRK2, ATM, SLC30A8, SEC13, ICA1,
STX1B, DLG2, SYT13, BACE1, PTPRN, OTOF, RAB5C, HAP1, MYH10, PSMA1, TOR1A, RAB12, CLN3, PICALM, BORCS5, FOLR1, SEC23IP, SAR1B, CALM3, OPRK1, STX16, SLC30A2, ABCA12, RAB3B, PTPRN2,
VGF, SCAMP5, SEM1, LGI3, PSMD3, TMEM163, CRYZL2P-SEC16B, SYT8, PDCD6, SEC31A, ITPR1, PSMB5, RAB8B, B2M, AZIN2, CDC50A, COPZ2, SYT3, AMPH, CLRN1, SYTL1, CD59, LMAN1, PRG2, SEPTIN1,
GRIN2A, TMEM230, SEC24C, RAB9A, ATP2B1, HLA-DRB5, STEAP2, SLC5A7, VPS45, STX17, YIPF3, SEC24B, DPYSL3, RAB6A, AP1G2, EXOC3L1, PICK1, COPS4, SLC2A4, AP1B1, CD74, AVP, ATP6V1G1, SLC30A5, PSMA7,
PSMD4, ATP6V1G2, KDELR1, CLTC, MCTP2, TPRG1L, CACFD1, AP1AR, FURIN, PSMC4, PRRT2, USO1, HLA-A, SYNRG, HLA-E, CA4, PSMC1, NAPA, ATP13A2, OPRD1, SEC23A, PSMA3, TMED2, SYTL5, NRGN,
SYPL2, SYT10, COPZ1, SPG21, PPFIA2, HLA-DRB1, AP2A1, SLC18A2, HLA-G, BDNF, HLA-C, TMED10, SLC4A8, DMXL2, VAMP3, MYH9, TRIP11, SFTA2, SCGN, AREG, CRISPLD2, DRD2, ERG28, FGFR4, SPRR2A,
SYT12, KIF1B, PCSK2, VAMP4, SLC18A3, SYNDIG1, SREBF2, SV2B, SNCAIP, GRIN1, DOC2A, TH, RAB11A, MT3, SLC35F1, NPTX1, SEC23B, PCSK1, SYPL1, ATP6V1B2, NRSN1, NCALD, SYT5, PLIN3, LAPTM5,
PSMD1, MYOF, TMEM187, SEPTIN6, SNAP25, HCRT, AP1S2, CLTA, MCFD2, DBH, SYNGR3, OVGP1, STX5, IGF2R, APH1B, PSMA5, PAM, AFTPH, CPA3, GOSR2, VTI1B, RAC1, RAB27B, ATP6V1A, MME,
CLTCL1, AP1S3, SURF4, GABBR1, CNIH2, SYNGR4, STX12, YIPF2, KIRREL3, AQP2, ANP32E, VTI1A, VAMP7, NRSN2, MFF, CNIH3, SYTL3, SLC17A5, FGFR3, DGKI, ATP7A, SNCA, SLC6A17, RNF112, GOLGA5,
PSMD12, VMA21, GNAS, INS, SYT2, SREBF1, SNTB2, NCSTN, ATP6V1C1, RAB13, PSMB7, GALNT15, SEC24D, SSPN, RAB3A, AP3M2, CADM1, RAB5B, RAB11FIP5, ARPC2, UBE3A, CBARP, ANKRD27, PHF24, RAB1A,
ATP6V1D, SYN3, SLC35G2, HLA-B, WFS1, SYTL2, RASSF9, SEC24A, BGN, UNC13D, APBA1, PSMD6, EDN1, SYT17, SLC17A7, ATP6V0A4, LAMP1, PSMD13, MTMR2, RPH3AL, SCAMP1, STX6, ATP6V0A1, VAMP2, GRIA1,
AP3S1, SYT9, SLC32A1, CLCN3, AP3S2, ATP6V1B1, AP4B1, TGFA, STX1A, OXT, TMED7, SYT15, ATP6AP2, SYNGR2, IGF1, RAB5A, AP2M1, FER1L5, TRAPPC4, PSMD7, DNM1L, KCNK9, PSMA6, DMD, HLA-H,
SLC18A1, SLC17A8, HLA-DRB4, SEMA4C, SV2C, SPRED2, RABAC1, SEPTIN8, SLC18B1, RAB27A, YKT6, HLA-DPA1, HLA-DQA2, DEFA5, CTTNBP2, IQSEC1, SLC2A8, NMNAT2, SYTL4, RAB14, APOLD1, ATP6AP1, SNAPIN, MAP6, ATP6V0E2,
RAB3D, CHGA, UNC13B, COPG2, CIDEB, SYT1, STX10, PSMB2, ZNRF1, BLOC1S5, NTF3, SEC16B, CAV2, STX7, ITPR3, KLHL12, PSMB3, PSMC5, RAB1B, PHAF1, CNIH1, COPA, KCNQ1, M6PR, AP1M1,
BLOC1S3, COPB2, RAB11B, NKD2, PSEN1

Gene set: GOCC_TRANSPORT_VESICLE
transport vesicle
Exact source: GO:0030133
